Muscle Hypotonia
Homo sapiens, Harmonizome dataset DisGeNET Gene-Phenotype Associations

Link: https://www.disgenet.org/browser/0/1/0/C0026827
Set type: phenotype
Association: gene-phenotype associations curated from genetic association studies
Measurement: genetic association by data aggregation from genome-wide association and other genetic association studies

Genes (949):
A2ML1 AAAS AASS ABAT ABCB7 ABCC8 ABL1 ACAD8 ACADM ACADS ACADSB ACADVL ACAT1 ACOX1 ACP2 ACSL4 ACTA1 ACTB ACY1 ADAMTS2 ADCY5 ADCY6 ADGRG1 ADGRV1 ADNP
AGA AGK AHDC1 AHI1 AHSG AIPL1 AKT3 ALAD ALDH18A1 ALDH3A2 ALDH5A1 ALDH7A1 ALG1 ALG12 ALG13 ALG3 ALG6 ALG9 ALPL ALS2 AMER1 AMMECR1 AMT ANK3 ANKRD11
ANOS1 ANTXR2 AP1S2 AP4B1 AP4S1 APC2 AR ARHGAP31 ARID1A ARID1B ARID2 ARL13B ARL3 ARMC9 ARSA ARVCF ARX ASCC1 ASCL1 ASPA ASPM ASXL1 ASXL2 ASXL3 ATCAY
ATIC ATP1A3 ATP2B3 ATP6AP1 ATP6V0A2 ATP6V1A ATP7A ATP8A2 ATPAF2 ATRX ATXN1 ATXN2 ATXN7 B3GALNT2 B3GALT6 B3GAT3 B3GNT1 B4GALT1 B4GALT7 B9D1 BAZ1B BBS10 BBS2 BBS9 BCKDHA
BCKDHB BCL11A BCL11B BCS1L BDNF BMP2 BMPR1A BRAF BRCA2 BRPF1 BRWD3 BSND BTD BUB1 BUB1B BUB3 CA8 CACNA1A CACNA1C CAMK2A CAMK2B CAMKMT CAMTA1 CANT1 CASR
CC2D2A CCDC141 CCDC22 CD96 CDK13 CDKL5 CDKN1C CENPT CEP104 CEP120 CEP290 CEP41 CEP57 CFL2 CHAMP1 CHD7 CHD8 CHRNA1 CHRNA7 CHRNB2 CHST14 CHST3 CIC CIZ1 CKAP2L
CLASP1 CLCNKA CLCNKB CLIP2 CLN8 CLPB CLTC CNOT3 CNTNAP1 COA6 COA8 COG1 COG5 COG7 COG8 COL12A1 COL1A1 COL1A2 COL2A1 COL4A1 COL4A2 COL5A1 COL5A2 COL6A2 COL6A3
COLQ COMT COQ7 COQ8A COX10 COX14 COX15 COX20 COX6B1 COX8A COXFA4 CPLANE1 CPS1 CPT1A CPT2 CRAT CRB1 CREBBP CRPPA CRX CRYBA1 CSPP1 CSTB CTCF CTNNB1
CTNND2 CUL3 CUL4B CYP27B1 CYP2R1 D2HGDH DAG1 DARS2 DBH DBT DCC DCX DDC DDX3X DEAF1 DES DGCR2 DGCR6 DGCR8 DGUOK DHCR7 DIS3L2 DLG3 DMBX1 DMD
DMPK DNAH5 DNM1 DNMT3A DOCK3 DOK7 DPAGT1 DPF2 DPM1 DPYD DUOX2 DUOXA2 DUSP6 DYNC1H1 DYRK1A EARS2 EBF3 ECHS1 EDN3 EDNRB EEF1A2 EFNB1 EGR2 EHMT1 EIF2AK3
EIF2B1 EIF2B2 EIF2B3 EIF2B4 EIF2B5 EIF2S3 ELN ELP1 EMC1 EMD EP300 EPCAM EPG5 ERCC1 ERCC2 ERCC5 ERCC6 ERF ESS2 ETFA ETFB ETFDH ETHE1 EXOSC3 EXT1
EZH2 FAM120AOS FAN1 FARSB FAS FASTKD2 FBN1 FBP1 FBXL4 FDX2 FERRY3 FEZF1 FGF17 FGF8 FGFR1 FGFR3 FH FHL1 FIG4 FKBP14 FKRP FKTN FLG FLII FLRT3
FLT4 FLVCR1 FMR1 FOXE1 FOXG1 FOXP2 FOXRED1 FUCA1 GAA GABRA1 GABRB3 GABRD GABRG2 GALC GALE GALNS GAMT GATA1 GBA1 GBE1 GCDH GCK GCSH GDF6 GDI1
GDNF GJA1 GJA8 GJB1 GLDC GLE1 GLI2 GM2A GMPPA GMPPB GNAO1 GNB1 GNPAT GNPTAB GORAB GP1BB GPC3 GPC4 GRID2 GRIN1 GRIN2B GRM7 GTF2I GTF2IRD1 GUCY2D
GUSB H1-4 H3-3A HACD1 HACE1 HADHA HADHB HARS1 HBA1 HBA2 HBB HCN1 HDAC4 HDAC8 HECW2 HEPACAM HESX1 HEXA HIBCH HIRA HLCS HMGA2 HMGCL HNRNPH2 HNRNPK
HNRNPR HNRNPU HPD HPRT1 HRAS HS6ST1 HSD17B10 HSPD1 HYLS1 IDH2 IDUA IFIH1 IFT140 IFT38 IKBKG IL17RD IMPDH1 INPP5E INPP5K INPPL1 INS INTS1 IQCB1 IQSEC2 IRF2BPL
ITGA3 ITGA7 ITGB6 ITPR1 IYD JMJD1C KANK1 KANSL1 KARS1 KAT6A KAT6B KATNIP KCNA2 KCNAB2 KCNB1 KCNC3 KCNE5 KCNH1 KCNJ10 KCNJ11 KCNJ13 KCNK9 KCNQ2 KCNQ3 KDM2B
KDM6A KIAA0586 KIF11 KIF1A KIF22 KIFBP KISS1R KIT KLF13 KMT2A KMT2C KMT2D KMT5B KRAS L2HGDH LAGE3 LAMA1 LAMA2 LAMB2 LAMC3 LARGE1 LAS1L LCA5 LEMD3 LETM1
LGI4 LHX3 LHX4 LIFR LIMK1 LIPT1 LMBR1 LMBRD1 LMNA LONP1 LRAT LRP5 LRPPRC LSS LTC4S LZTR1 MAGED2 MAGEL2 MAN2B1 MAP2K1 MAP2K2 MAP3K20 MBD5 MBTPS2 MCCC1
MCCC2 MCOLN1 MECP2 MED12 MED13L MEF2C METTL23 MIPEP MKS1 MLH1 MLH3 MLLT1 MLXIPL MLYCD MMAA MMAB MMACHC MMADHC MMUT MN1 MOGS MPDU1 MPI MPZ MRAS
MRPS22 MSH2 MSH6 MSL3 MSMO1 MT-ATP8 MT-CO1 MT-CO2 MT-CO3 MT-ND1 MT-ND2 MT-ND3 MT-ND4 MT-ND5 MT-ND6 MTFMT MTM1 MTOR MTRR MTSS2 MTTP MVK MYBPC3 MYL2 MYMK
MYO1H MYO5A NAA15 NACC1 NAGA NALCN NANS NBAS NDP NDUFA1 NDUFA10 NDUFA11 NDUFA12 NDUFA13 NDUFA2 NDUFA6 NDUFA9 NDUFAF1 NDUFAF2 NDUFAF3 NDUFAF4 NDUFAF5 NDUFAF6 NDUFB10 NDUFB11
NDUFB3 NDUFB9 NDUFS1 NDUFS2 NDUFS3 NDUFS4 NDUFS6 NDUFS7 NDUFS8 NDUFV1 NDUFV2 NEB NELFA NEU1 NEXMIF NF1 NFIX NGLY1 NIPBL NKX2-1 NKX2-5 NMNAT1 NOTCH1 NOTCH3 NPC1
NPC2 NPHP1 NR2F1 NRAS NSD1 NSD2 NSMF NUBPL NUDT2 NUP107 NUP133 OCA2 ODAD3 OFD1 OGDH OPA1 OPHN1 ORAI1 OSGEP OTX2 OXSM P4HB P4HTM PACS1 PAFAH1B1
PAH PARS2 PAX6 PAX7 PAX8 PC PCBD1 PCDH19 PCGF2 PCYT1A PDHA1 PDP1 PDX1 PET100 PEX1 PEX10 PEX11B PEX12 PEX13 PEX14 PEX16 PEX19 PEX2 PEX26 PEX3
PEX5 PEX6 PEX7 PGAP3 PHF6 PHF8 PHKG2 PHOX2B PHYH PIBF1 PIEZO2 PIGL PIGN PIGQ PIGV PIK3CA PKDCC PLA2G6 PLAGL1 PLCB4 PLOD1 PLP1 PLPBP PLXND1 PMM2
PMP22 PMPCA PMS1 PMS2 PNP PNPLA6 POGZ POLE POLG POMGNT1 POMGNT2 POMK POMT1 POMT2 POU1F1 PPM1B PPM1D PPP2CA PPP2R1A PPP2R5D PPT1 PRDM16 PRDX1 PREPL PRODH
PROK2 PROKR2 PROP1 PRPS1 PRR12 PRRT2 PRUNE1 PRX PSAP PSMD12 PTCH1 PTCHD1 PTDSS1 PTEN PTPN11 PTRH2 PTS PURA PUS1 PYCR1 QDPR RAB18 RAB3GAP1 RAB3GAP2 RAC1
RAD21 RAD51 RAF1 RAI1 RALGAPA1 RAP1A RAP1B RARB RASA2 RB1 RBFOX2 RBM10 RD3 RDH12 RELN RERE RET RETREG1 REV3L RFC2 RFT1 RIN2 RIT1 RMND1 RNF216
RPE65 RPGRIP1 RPGRIP1L RPL10 RPS20 RPS6KA3 RPS6KC1 RRAS RREB1 RRM2B RUBCN RXYLT1 RYR1 SACS SATB2 SC5D SCN1A SCN1B SCN2A SCN4A SCN8A SCN9A SCO1 SCO2 SDHA
SEC24C SEC24D SELENON SEMA3A SEMA3E SEMA4A SEMA5A SEPSECS SET SETBP1 SETD2 SETD5 SH2B1 SHOC2 SIK1 SIL1 SIM1 SIN3A SIX3 SIX6 SKI SLC13A5 SLC16A2 SLC17A5 SLC18A2
SLC19A3 SLC22A5 SLC25A19 SLC25A22 SLC25A3 SLC25A4 SLC26A2 SLC26A4 SLC2A1 SLC2A10 SLC34A3 SLC35A2 SLC35C1 SLC3A1 SLC46A1 SLC52A2 SLC52A3 SLC5A5 SLC6A1 SLC6A19 SLC6A8 SLC7A7 SMARCA4 SMARCB1 SMARCC2
SMARCE1 SMC1A SMC3 SMN1 SMN2 SMPD1 SMS SNAI2 SNAP29 SON SOS1 SOS2 SOX10 SOX11 SOX2 SOX4 SOX5 SOX9 SPARC SPAST SPATA7 SPECC1L SPG7 SPNS2 SPRED1
SPRY4 SPTBN2 SRCAP SRD5A3 ST3GAL5 STAC3 STAT3 STIM1 STRA6 STRADA STX1B STXBP1 SUCLA2 SUCLG1 SURF1 SYNE1 SYNE2 SYNGAP1 SYT1 TACO1 TACR3 TBC1D20 TBC1D24 TBCK TBL1XR1
TBL2 TBX1 TBX19 TBX4 TCF20 TCF4 TCTN1 TCTN2 TG TGFB2 TGFBR2 THAP11 THOC2 THOC6 THRA THRB TIMM50 TIMMDC1 TK2 TLK2 TMCO1 TMEM126B TMEM138 TMEM216 TMEM231
TMEM237 TMEM43 TMEM47 TMEM67 TMEM70 TMEM94 TNXB TOE1 TONSL TOR1A TP53RK TPI1 TPM2 TPM3 TPO TPRKB TRAPPC11 TRAPPC9 TRIM37 TRIM8 TRIP12 TRIP13 TRMT10A TRPS1 TRPV4
TSHB TSHR TTN TUBA1A TUBB TUBB2B TUBB4A TULP1 TWNK UBA1 UBE2A UBE3A UBE3B UBR1 UFD1 UPF3B USP45 USP9X VDR VLDLR VPS13A VPS13B VPS33B VRK1 WAC
WASHC5 WDR11 WDR19 WDR26 WDR4 WDR45 WDR62 WDR73 WDR81 WNK1 WNT10A YARS2 YWHAE ZBTB18 ZC4H2 ZDHHC9 ZEB2 ZFP57 ZIC1 ZMYND11 ZNF335 ZNF423 ZNF592 ZSWIM6
